intracellular protein transport
Escherichia coli K-12, Gene Ontology annotations

The directed movement of proteins in a cell, including the movement of proteins between specific compartments or structures within a cell, such as organelles of a eukaryotic cell.

Identifier: GO:0006886
Parent terms: is a protein transport; is a intracellular transport; part of intracellular protein localization
Child terms with annotated genes: intracellular protein transmembrane transport (10)
Aspect: biological process
Evidence codes: IDA direct assay; IEA electronic annotation; IMP mutant phenotype

Genes annotated directly (6):
- secA (protein translocation ATPase): involved in, IEA
- secG (Sec translocon subunit SecG): acts upstream of or within, IDA PMID:7650029
- secY (Sec translocon subunit SecY): acts upstream of or within, IMP PMID:2254269
- secE (Sec translocon subunit SecE): acts upstream of or within, IMP PMID:3284784 | involved in, IEA
- secF (Sec translocon accessory complex subunit SecF): involved in, IEA
- secD (Sec translocon accessory complex subunit SecD): involved in, IEA

Further genes annotated to more specific terms (4):
- tatA (twin arginine protein translocation system - TatA protein)
- tatB (twin arginine protein translocation system - TatB protein)
- tatC (twin arginine protein translocation system - TatC protein)
- tatE (twin arginine protein translocation system - TatE protein)
